Organism: Homo sapiens
Source: Rat Genome Database disease ontology annotations
Evidence codes: EXP inferred from experiment; IAGP association of genotype and phenotype; ISS sequence or structural similarity

Genes annotated directly (1):
- ENAM (enamelin): EXP from CTD; IAGP from ClinVar; IAGP from OMIM; 6 more

Disease: amelogenesis imperfecta type 1B
An amelogenesis imperfecta that has material basis in heterozygous mutation in the enamelin gene (ENAM) on chromosome 4q13.
Identifier: DOID:0110052
Synonyms: AI1B; AIH2; amelogenesis imperfecta type IB; hereditary localized enamel hypoplasia; hypoplastic local amelogenesis imperfecta, autosomal dominant
Parent terms: is a autosomal dominant disease; is a amelogenesis imperfecta
